gland
Homo sapiens, Harmonizome dataset GeneRIF Biological Term Annotations

A cell, group of cells, or organ of endothelial origin that selectively removes materials from the blood, concentrates or alters them, and secretes them for further use in the body or for elimination from the body. (BRENDA Tissue and Enzyme Source Ontology, BTO_0000522)

Set type: biological term
Association: gene-biological term associations from literature-supported statements describing functions of genes
Measurement: association by literature curation

Genes (411):
AAAS, ABCC1, ABCC10, ACAN, ACTN4, ADCYAP1R1, ADIPOQ, ADM, AGRP, AGT, AGTR1, AGTR2, AIFM3, AKT1, ALDH3A1, ALX4, AMACR, AMD1, AMFR, AMH, ANGPT1, ANGPT2, ANGPTL4, ANKRD30A, ANO1,
ANPEP, ANXA8, AQP4, AQP5, AR, AREG, ARHGAP5, ATG9B, ATP6V1A, ATP7B, ATXN8OS, AURKA, BAX, BCL2, BCL2L11, BIRC5, BMAL1, BPIFA4P, BRAF, BRCA1, BRCA2, BSG, BTRC, CACNA2D4, CALCA,
CAMP, CASP3, CASP8, CASR, CCL21, CCN5, CCND1, CD24, CD276, CD38, CD40, CD44, CD79B, CD82, CDC42, CDH1, CDH3, CDKN1A, CDKN1B, CDKN2A, CDKN2C, CDX2, CFTR, CHAF1B, CHGA,
CHIT1, CHRNA6, CHRNB4, CLDN3, CLDN7, CNR1, CP, CRTC1, CSNK2A1, CTNNB1, CTNNBIP1, CXCL10, CXCL12, CXCL13, CXCL9, CXCR4, CYLD, CYP11A1, CYP17A1, CYP19A1, CYP2W1, DCC, DDIT3, DEFB1, DIO2,
DLK1, DMBT1, DMP1, DNMT1, DNMT3A, DPP4, DSPP, DUOX2, EDIL3, EDN1, EDN2, EDN3, EGF, EGFR, ELF5, ENG, ERBB2, ERBB3, ERCC5, ERG, ESR1, ESR2, ETV6, EWSR1, EZH2,
EZR, F2RL1, FAAH, FAS, FASLG, FBLN7, FGF2, FGF23, FGFR1, FGFR2, FHIT, FLT4, FMR1, FN1, FOXP3, GADD45A, GAL, GATA3, GBA1, GDF5, GH1, GHRL, GHSR, GJD2, GLYCAM1,
GMNN, GNAS, GPER1, GSK3B, GUCA2A, H4C16, HCAR2, HCRTR1, HGF, HMCN1, HMGA2, HMGB1, HMMR, HOXB13, HRAS, HRH1, HRH4, HSD11B2, HTN1, ICAM1, ICOSLG, ID1, IFNG, IGF1, IL12A,
IL12B, IL17A, IL18, IL23A, IL33, IL4, INHA, IRS1, IRS2, ITGB1, ITGB3, ITGB4, KCNJ5, KIT, KL, KLF5, KLHL1, KLK10, KLK13, KLK14, KLK8, KMT2A, KRAS, KRT20, KRT7,
LACRT, LALBA, LAMP1, LAMP2, LCN1, LCN2, LEF1, LEP, LEPR, LGALS1, LGALS3, LHB, LIPG, LRP1, LRP5, LTB, LTF, LYN, MAGEA3, MAGEC1, MAML2, MAP3K1, MAPK1, MAPK3, MAPK8,
MC1R, MC5R, MCL1, MCM2, MCM3, MDM2, MEPE, MEST, MET, MIER3, MIF, MIR146A, MKI67, MMP1, MMP2, MMP3, MMP9, MRAP, MSN, MTDH, MTNR1A, MTNR1B, MUC1, MUC2, MYB,
NAPEPLD, NCAM1, NES, NEWENTRY, NFE2L2, NFKB1, NFKBIA, NGF, NOS2, NOS3, NOTCH1, NOTCH4, NPPA, NPPB, NPPC, NPY1R, NPY2R, NQO1, NR0B1, NR1H2, NR1H3, NR5A1, NTN1, NTRK1, NTRK3,
NUMB, OSM, P2RY2, PAEP, PAX6, PAX8, PDE3A, PDGFA, PDGFB, PDPN, PEBP1, PGR, PIK3CA, PLA2G2A, PLAG1, PLIN2, POMC, POU1F1, POU5F1, PPARG, PPM1D, PRDX1, PRKD1, PRL, PROP1,
PSMB8, PSMB9, PSMC6P1, PTEN, PTGDR2, PTGS2, PTHLH, RAB11B, RAB11FIP5, RB1, RB1CC1, RDX, REG1A, RET, RGS2, RGS5, RHOA, RLN3, RPL39L, RS1, RUNX3, S100A8, S100A9, SBSN, SDC1,
SERPINA1, SERPINA3, SERPINB5, SIX1, SKIL, SKP2, SLC15A2, SLC17A5, SLC22A12, SLC26A4, SLC29A4, SLC2A1, SLC51B, SLC5A5, SNAI2, SOCS1, SOCS3, SOX10, SP1, SPHK1, SPRR3, SPRY2, SRD5A2, ST2, STAG2,
STAT3, STK11, SULT1E1, TAC1, TBX3, TCF7L2, TEK, TERT, TFF1, TFF2, TFF3, TG, TGFB1, TGFB2, TGFB3, TGFBR2, THBS2, TLR3, TMPRSS15, TMPRSS2, TNC, TNF, TNFRSF11A, TNFRSF11B, TNFSF11,
TP53, TP63, TPO, TPST1, TPX2, TRAPPC2B, TRPC1, TRPC3, TRPC6, TRPM2, TRPV1, TRPV4, TSC22D1, TSHR, TXN, UBE3A, UCN3, UGT1A, UGT2B7, URI1, VCAM1, VDR, VEGFA, VEGFC, VEGFD,
VIM, VIP, WIF1, WNT4, WWC1, WWOX, XKR3, XKRX, XRCC1, ZFAS1, ZFHX3
